Paroxysmal Atrial Fibrillation
Rattus norvegicus, Rat Genome Database disease ontology annotations

A sudden onset and/or short duration of an abnormal cardiac rhythm that is characterized by rapid, uncoordinated firing of electrical impulses in the upper chambers of the heart.

Identifier: DOID:9007614
Synonyms: intermittent atrial fibrillation; PAF; paroxysmal atrial fibrillations
Parent terms: is a atrial fibrillation
Evidence codes: ISO sequence orthology

Genes annotated directly (6):
- Alb (albumin): ISO PMID:16869456
- Ctnna3 (catenin alpha 3): ISO from ClinVar PMID:25741868
- Mfap5 (microfibril associated protein 5): ISO from ClinVar PMID:25741868
- Pkd1l1 (polycystin 1 like 1, transient receptor potential channel interacting): ISO from ClinVar PMID:25741868
- Ryr2 (ryanodine receptor 2): ISO from ClinVar PMID:25741868
- Tcf21 (transcription factor 21): susceptibility, ISO PMID:35601004
